Organism: Homo sapiens
Source: Enrichr library Orphanet Augmented 2021
Set type: genes associated with a disease
Resource: http://www.orphadata.org/

Genes (101):
EMC7, LMBRD1, CTSB, SCP2, HEXB, ATP6V1A, SDCBP, GABARAP, LEPROT, LAMP2, LIPA, ASAH1, DERL2, TMEM59, SERINC3, RAB14, STX12, ARL6IP5, CMTM6, CDC50A, ERLEC1, TMED10, SELENOT, VPS26A, GOLT1B,
LAPTM4A, RNF13, SNX6, HEXA, ERP44, ATP6V1G1, RAB18, RAB1A, PRCP, REEP5, ITM2B, ANXA7, TM2D2, SEC22B, ARFGAP3, DYNLT3, ACTR10, ABI1, SCPEP1, ITFG1, GNS, CHMP5, JKAMP, SSR1, CAPZA2,
ATP6AP2, M6PR, SH3BGRL, ATP6V1B2, ATP6V1D, SARAF, SKP1, TRAM1, ATP6AP1, TMBIM4, PSAP, SLC17A5, PLEKHB2, ATP6V1E1, ATP6V1H, ARL8B, CD164, RRAGC, TMEM50A, BORCS7, COQ10B, GOLGA7, EMC3, SLC66A3, TMBIM6,
TMEM9B, CREBL2, NPC2, BLOC1S2, TM9SF2, SERINC1, RAB2A, SDF2, ATP6V0E1, GLB1, VPS29, B2M, TMEM167B, RAP1B, YIPF5, GINM1, ARPC5, MFSD1, YPEL5, SELENOF, SNX3, OSTM1, GABARAPL2, PPT1, ARLN,
RAB5A

Gene list: X-linked parkinsonism-spasticity syndrome ORPHA:363654
